HIF1A (hypoxia inducible factor 1 subunit alpha) (part 5 of 6)
Homo sapiens, UniBind robust binding sites

Method: ChIP-seq peaks with a well-placed motif match, within 1000 bases of a transcription start site; from most of the collection's experiments

Genes with a site, most supported first, continued:
AC012313.7, TRIM28, RN7SL525P, ENSG00000267858, AC144450.1, PXDN, TRAPPC12, ADI1, LOC124907725, AC108488.1, RNASEH1, RNASEH1-DT, ENSG00000286905, ENSG00000289136, RNF144A, ENSG00000290050, AC093904.4, ASAP2, YWHAQ, LOC105373418, GRHL1, LOC105373422, KLF11, ODC1, ENSG00000257135,
NOL10, RN7SL832P, LINC01954, SLC66A3, ROCK2, AC099344.2, E2F6, ENSG00000239899, LPIN1, TRIB2, AC009486.2, LRATD1, DDX1, MYCN, MYCNOS, CYRIA, VSNL1, SMC6, GEN1, RDH14, LINC01376, MIR4757, OSR1, ENSG00000235911, WDR35,
WDR35-DT, LAPTM4A, ENSG00000223734, RHOB, ENSG00000290108, AC012065.1, HS1BP3, ENSG00000228999, LINC01884, ENSG00000235497, ENSG00000224361, RPS13P4, ATAD2B, UBXN2A, WDCP, SF3B6, FAM228B, TP53I3, PFN4, ENSG00000276087, ITSN2, DNAJC27, DNAJC27-AS1, EFR3B, ENSG00000289567,
DTNB, ASXL2, RAB10, SELENOI, ADGRF3, CIMIP2C, SLC35F6, CENPA, DPYSL5, AGBL5-AS1, CGREF1, PREB, SLC5A6, ATRAID, CAD, MPV17, GTF3C2, GTF3C2-AS2, EIF2B4, SNX17, PPM1G, NRBP1, LINC01460, MRPL33, TRMT61B,
CLIP4, YPEL5, LBH, LCLAT1, GALNT14, EHD3, DPY30, ENSG00000288937, YIPF4, TTC27, LTBP1, RASGRP3, ENSG00000119812, ENSG00000196085, CRIM1, CRIM1-DT, FEZ2, STRN, HEATR5B, GPATCH11, EIF2AK2, NDUFAF7, CEBPZ, CDC42EP3, RMDN2,
RNU6-951P, ATL2, ENSG00000271443, HNRNPLL, DHX57, MORN2, THUMPD2, LINC01913, EML4, EML4-AS1, COX7A2L, MTA3, ENSG00000232202, LINC01819, AC010883.3, RN7SL531P, THADA, DYNC2LI1, LRPPRC, ENSG00000288707, PPM1B, ENSG00000273106, ENSG00000285542, SIX2, AC009236.1,
EPAS1, CRIPT, PIGF, SOCS5, ENSG00000222005, TTC7A, MCFD2, BCYRN1, EPCAM, MSH2, KCNK12, MSH6, NRXN1, NRXN1-DT, CHAC2, ERLEC1, ENSG00000115239, PSME4, ACYP2, AC008280.3, SPTBN1, RTN4, RPS27A, CLHC1, PRORSD1P,
PNPT1, CCDC85A, LOC100129434, VRK2, AC068193.1, FANCL, AC007250.1, BCL11A, PAPOLG, REL, REL-DT, SANBR, XPO1, LOC107985767, ENSG00000289855, CCT4, COMMD1, OTX1, ENSG00000289943, VPS54, AC012368.1, LGALSL, ENSG00000223935, AFTPH, ENSG00000260101,
ENSG00000226756, SLC1A4, CEP68, LINC02245, RAB1A, ACTR2, ENSG00000273763, SPRED2, LOC105374780, LINC03050, ENSG00000230355, ETAA1, LINC01829, C1D, ANTXR1, GFPT1, NFU1, AAK1, LINC01816, C2orf42, TIA1, PCYOX1, SNRPG, TIMCC, AC022201.2,
ADD2, VAX2, ENSG00000277764, ANKRD53, TEX261, LOC105374796, ENSG00000258881, NAGK, AC007881.3, MCEE, MPHOSPH10, PAIP2B, ENSG00000289615, EXOC6B, EMX1, SMYD5, CCT7, ALMS1, ENSG00000285068, DUSP11, TET3, AC073046.1, MOB1A, MTHFD2, AC073263.2,
RTKN, WBP1, MOGS, AC005041.5, DQX1, AUP1, HTRA2, DOK1, SEMA4F, LOC102724497, LINC01293, POLE4, EVA1A-AS, EVA1A, GCFC2, AC005034.6, CTNNA2, LRRTM1, KCMF1, ENSG00000290085, TGOLN2, ENSG00000290110, SH2D6, AC062037.3, MAT2A,
GGCX, VAMP8, TMEM150A, USP39, C2orf68, ST3GAL5, ENSG00000232504, CHMP3, RMND5A, RNF103-CHMP3, CD8A, ENSG00000266931, ANAPC1P2, AC092651.3, ENSG00000283270, LOC107985911, AC233266.2, ENSG00000291142, ENSG00000261522, TEKT4, AC103563.2, ENSG00000287362, MRPS5, KCNIP3, FAHD2A,
LINC03052, ENSG00000291126, ENSG00000236750, ANKRD36C, ENSG00000291176, ADRA2B, DUSP2, STARD7, ENSG00000204685, SNRNP200, AC021188.1, NCAPH, NEURL3, ARID5A, LMAN2L, CNNM4, CNNM3, ENSG00000289135, ANKRD39, SEMA4C, ANKRD36, ANKRD36B, ACTR1B, LOC124900516, TMEM131,
AC092675.1, INPP4A, UNC50, COA5, MGAT4A, LINC02611, CRACDL, TSGA10, LIPT1, ENSG00000273155, MITD1, MRPL30, AFF3, AC092667.1, LONRF2, CHST10, LINC01849, NPAS2, RPL31, AC016738.1, TBC1D8, TBC1D8-AS1, CNOT11, RNF149, MIR5696,
MAP4K4, IL1R1, IL33R, IL18R1, MRPS9-AS1, TGFBRAP1, FHL2, NCK2, SULT1C2, GCC2, LIMS1, GCC2-AS1, RANBP2, SH3RF3, ENSG00000259863, AC011753.2, SEPTIN10, SOWAHC, MIR4435-2, ANAPC1, MERTK, ENSG00000278962, ZC3H8, ZC3H6, TTL,
CKAP2L, IL1A, ENSG00000234997, ENSG00000225398, RABL2A, RPL23AP7, ENSG00000226856, EN1, STEAP3, DBI, C2orf76, SCTR-AS1, CFAP221, TMEM177, TMEM185B, RALB, GLI2, TFCP2L1, RNU4ATAC, ENSG00000265451, CLASP1, NIFK-AS1, TSN, ENSG00000286481, BIN1,
ERCC3, AC068282.1, AC068282.2, IWS1, LIMS2, WDR33, POLR2D, AMMECR1L, AC012306.2, SAP130, UGGT1, ENSG00000289982, HS6ST1, LINC02572, ENSG00000286957, PTPN18, ARHGEF4, ARHGEF4-AS1, PLEKHB2, CDRT15P3, AC097532.2, AC097532.3, ENSG00000230992, GPR39, LYPD1,
NCKAP5-AS2, MGAT5, RAB3GAP1, LCT-AS1, MCM6, SFXN4P1, ZEB2, ENSG00000273537, ENSG00000277444, ENSG00000232606, ENSG00000287115, TEX41, ORC4, MBD5, EPC2, ENSG00000228848, KIF5C, LYPD6, ARL5A, CACNB4, AC079790.1, STAM2, AC079790.2, FMNL2, ARL6IP6,
PRPF40A, RPRM, GPD2, ACVR1, PKP4, PKP4-AS1, TANC1, ENSG00000226878, WDSUB1, CD302, AC009961.4, MIR4785, TANK, ENSG00000224467, DPP4, ENSG00000230918, AC008063.2, GCA, FIGN, GALNT3, AC009495.3, RN7SKP152, XIRP2, ENSG00000254552, STK39,
CERS6, DHRS9, BBS5, ENSG00000251569, PPIG, PHOSPHO2, CFAP210, ENSG00000213160, LOC124900531, SSB, AC007405.2, TLK1, SLC25A12, HAT1, DLX1, ITGA6, AC078883.2, MAP3K20, CDCA7, ENSG00000213148, ENSG00000289296, LINC01960, GPR155, ENSG00000226853, WIPF1,
CHRNA1, AC010894.3, CHN1, HOXD13, HOXD11, HOXD3, HOXD1, HAGLR, MIR7704, LINC01116, LINC01117, HNRNPA3, AC079305.3, MIR4444-1, AGPS, AGPS-DT, IFT70B, ENSG00000213962, PDE11A, RBM45, OSBPL6, PLEKHA3, ENSG00000237298, ZNF385B, MIR1258,
CWC22, UBE2E3, ENSG00000236153, ITPRID2, ENSG00000260742, DNAJC10, DUSP19, FSIP2, ENSG00000226747, FAM171B, GULP1, WDR75, ENSG00000288866, SLC40A1, ANKAR, HIBCH, INPP1, MFSD6, NEMP2, NEMP2-DT, NAB1, AC006460.2, GLS, AC005540.1, STAT4-AS1,
NABP1, ENSG00000288900, CAVIN2, ENSG00000233766, STK17B, HECW2-AS1, GTF3C3, PGAP1, ANKRD44, ENSG00000225979, SF3B1, COQ10B, MOB4, MARS2, FTCDNL1, CLK1, NIF3L1, PPIL3, ORC2, ENSG00000183308, NDUFB3, HYCC2, TMEM237, AC007279.2, MPP4,
SNORD70, ENSG00000289490, ICA1L, CARF, WDR12, ABI2, AC080075.1, RAPH1, PARD3B, NRP2, INO80D, ADAM23, ENSG00000223725, CREB1, CCNYL1, AC083900.1, LOC105373854, IDH1, IDH1-AS1, MAP2, UNC80, RPE, KANSL1L, AC006994.2, ACADL,
BARD1, SNHG31, ATIC, FN1, ENSG00000230695, LINC00607, MREG, PECR, TMEM169, XRCC5, LINC01963, MARCHF4, SMARCAL1, ENSG00000235042, RPL37A, RPL37A-DT, IGFBP2, IGFBP5, ENSG00000233143, AAMP, TMBIM1, BCS1L, ZNF142, RNF25, STK36,
TTLL4, WNT6, CDK5R2, CRYBA2, CFAP65-AS1, MIR3131, NHEJ1, ZFAND2B, STK16, GLB1L, TUBA4A, TUBA4B, DNPEP, DNPEP-AS1, SPEG, OBSL1, INHA, SLC4A3, LOC124908064, TMEM256P2, EPHA4, AC079834.2, SGPP2, ACSL3, SCG2,
AP1S3, SERPINE2, FAM124B, CUL3, DOCK10, ENSG00000289265, IRS1, AC010735.2, COL4A4, COL4A3, MFF, MFF-DT, SCYGR1, DAW1, ENSG00000183514, LINC01807, PID1, SLC16A14, ENSG00000283451, SP140L, CAB39, ITM2C, GPR55, AC012507.3, C2orf72,
AC009407.1, PSMD1, ARMC9, AC017104.1, AC017104.3, LINC00471, MIR1244-1, PDE6D, NPPC, DIS3L2, EIF4E2, TIGD1, MIR5001, EFHD1, GIGYF2, NGEF, ATG16L1, HJURP, MSL3P1, ENSG00000279218, ARL4C, GBX2, GBX2-AS1, COPS8, COPS8-DT,
AC112721.2, MLPH, ENSG00000289261, RAB17, RAB17-DT, LRRFIP1, AC012076.1, RAMP1, SCLY, ERFE, ILKAP, IFT54, ASB1, AC016999.1, MIR4440, HDAC4, HDAC4-AS1, NDUFA10, COPS9, GPC1, ANKMY1, DUSP28, RNPEPL1, CAPN10, CAPN10-DT,
GPR35, AC093585.1, PPP1R7, PASK, HDLBP, SEPTIN2, FARP2, ATG4B, THAP4, DTYMK, ING5, ENSG00000233806, LINC03100, ENSG00000291147, AL034548.1, NRSN2, RBCK1, SRXN1, SCRT2, ENSG00000270299, FAM110A, TMEM74B, ENSG00000274269, RAD21L1, SNPH,
SDCBP2, SDCBP2-AS1, FKBP1A, ENSG00000274322, MIR6869, SIRPG-AS1, LOC100289473, SIRPA, AL117335.1, PDYN-AS1, ZNF343, ENSG00000256566, EBF4, PCED1A, VPS16, LZTS3, ENSG00000289183, DDRGK1, SLC4A11, AL109976.1, DNAAF9, ADISSP, CDC25B, CENPB, LINC01730,
MAVS, PANK2, ENSG00000229539, SMOX, ADRA1D, PRNP, AL133396.2, SLC23A2, AL121890.5, PCNA, CDS2, GPCPD1, SHLD1, BMP2, LINC01751, ENSG00000182621, ANKEF1, LOC128706665, MKKS, SLX4IP, ENSG00000230990, BTBD3, ISM1, TASP1, SEL1L2,
FLRT3, KIF16B, BFSP1, RRBP1, ZNF133, ENSG00000237259, DZANK1, POLR3F, RBBP9, SEC23B, LINC00652, LCDR, RIN2, AL121761.1, CFAP61, CRNKL1, XRN2, AL117332.1, NKX2-2, ENSG00000289431, LOC105372564, ENSG00000230400, LOC124904963, THBD, CD93,
ENSG00000279164, RNA5SP478, LINC01431, NAPB, CST3, APMAP, AL035661.2, ACSS1, ENTPD6, PYGB, ENSG00000227379, ABHD12, ENSG00000175170, AL078587.1, AL078587.2, MCTS2, HM13-AS1, ID1, ENSG00000289875, COX4I2, BCL2L1, TPX2, ENSG00000289492, TTLL9, PDRG1,
RNA5SP481, KIF3B, ENSG00000287850, NOL4L, COMMD7, ENSG00000285382, DNMT3B, MAPRE1, BPIFB2, SNTA1, CBFA2T2, ACTL10, NECAB3, AL121906.1, E2F1, RALY, RALY-AS1, EIF2S2, AHCY, ITCH, ENSG00000289720, ENSG00000181741, AL109923.1, PIGU, TP53INP2,
NCOA6, GGT7, ACSS2, MYH7B, GSS, TRPC4AP, MMP24, ERGIC3, CPNE1, RBM12, AL035420.3, DLGAP4, MYL9, DLGAP4-AS1, TGIF2-RAB5IF, RAB5IF, NDRG3, DSN1, MTCL2, SAMHD1, MANBAL, VSTM2L, TTI1, RPRD1B, ENSG00000235408,
RALGAPB, ACTR5, DHX35, ENSG00000261431, AL023803.3, MAFB, TOP1, MIR6871, CHD6, SRSF6, ENSG00000288000, L3MBTL1, IFT52, Z98752.4, MYBL2, GTSF1L, JPH2, MIR3646, TTPAL, SERINC3, ADA, CCN5, KCNK15, LINC01260, AL118522.1,
RIMS4, YWHAB, AL008725.1, PABPC1L, TOMM34, STK4, STK4-DT, ENSG00000283142, LOC101929863, ENSG00000289172, SLPI, SDC4, DBNDD2, PIGT, WFDC6, ENSG00000291238, WFDC10A, DNTTIP1, WFDC3, UBE2C, TNNC2, SNX21, PLTP, PCIF1, AL162458.1,
SLC12A5, SLC12A5-AS1, CDH22, SLC35H1, LOC124904917, AL133520.1, ENSG00000271784, SLC2A10, EYA2, SULF2, AL049541.1, PREX1, DDX27, ZNFX1, ZFAS1, SNORD12C, ENSG00000274760, ENSG00000277830, KCNB1, B4GALT5, SLC9A8, SPATA2, RNF114, SNAI1, CEBPB,
CEBPB-AS1, PELATON, LINC01271, RN7SL672P, PARD6B, ADNP, DPM1, MOCS3, NFATC2, ATP9A, TSHZ2, ENSG00000259723, PFDN4, MIMS2, AL109806.2, LINC01716, TFAP2C, BMP7, LOC112268270, RAE1, RBM38, ENSG00000124097, RAB22A, ENSG00000291067, STX16,
STX16-NPEPL1, MIR298, AL121917.2, ENSG00000225806, CTSZ, ATP5F1E, ENSG00000289837, PRELID3B, PPP1R3D, FAM217B, ENSG00000176659, TAF4, LOC105372705, HRH3, ENSG00000130703, RPS21, RPS21-DT, CABLES2, SLCO4A1, AL357033.1, SLCO4A1-AS1, OGFR, DIDO1, GID8, BIRC7,
NKAIN4, ARFGAP1, KCNQ2, GMEB2, MHENCR, RTEL1-TNFRSF6B, TNFRSF6B, ARFRP1, ZGPAT, ENSG00000273154, SLC2A4RG, TPD52L2, ENSG00000268858, ENSG00000290226, ZNF512B, SOX18, AL355803.1, OPRL1, RGS19, LKAAEAR1, MYT1, PCMTD2, LOC102724159, RNA5-8SN2, ENSG00000286146,
NRIP1, ENSG00000288555, LOC105369292, AJ009632.1, USP25, CXADR, BTG3, C21orf91, ATP5PF, GABPA, AP001442.1, APP, APP-DT, ADAMTS1, LTN1, AF124730.1, TIAM1, TIAM1-AS1, SOD1, ENSG00000234509, SCAF4, HUNK, MIS18A, URB1, ENSG00000256073,
EVA1C, CFAP298, CFAP298-TCP10L, SYNJ1, PAXBP1-AS1, IFNAR1, ENSG00000289238, IFNGR2, ENSG00000289939, TMEM50B, GART, SON, DONSON, LOC124905013, SLC5A3, MRPS6, ENSG00000272657, RPS5P2, RCAN1, ENSG00000288711, LINC01426, RUNX1-AS1, SETD4, ENSG00000236677, CBR1,
ENSG00000289001, CBR3, CBR3-AS1, DOP1B, CHAF1B, SIM2, AP000697.1, AP001432.1, ETS2, ENSG00000205622, ENSG00000235888, PSMG1, AF129408.1, HMGN1, GET1, GET1-SH3BGR, LCA5L, SH3BGR, MX2, MX1, AP006748.1, PCSEAT, PRDM15, C2CD2, ABCG1,
TFF3, RSPH1, RSPH1-DT, PDE9A, WDR4, NDUFV3, HSF2BP, RRP1B, CSTB, TRAPPC10, LOC105377139, LOC105372832, ENSG00000230061, SUMO3, ITGB2-AS1, ADARB1, SSR4P1, POFUT2, ENSG00000223768, COL18A1, ENSG00000273796, SLC19A1, AL133493.2, LOC101928796, AP001476.3,
COL6A2, ENSG00000227438, LSS, MCM3AP-AS1, MCM3AP, YBEY, DIP2A, ENSG00000289421, PRMT2, IL17RA, BCL2L13, ATP6V1E1, BID, ESS2, ENSG00000260924, ENSG00000289481, SLC25A1, UFD1-AS1, C22orf39, UFD1, CDC45, SEPTIN5, SEPT5-GP1BB, TBX1, GNB1L,
RTL10, ENSG00000289960, TXNRD2, COMT, MIR4761, TANGO2, ZDHHC8, DGCR6L, AC007663.3, ZNF74, KLHL22, TMEM191A, LINC01637, LZTR1, AC002470.1, THAP7, THAP7-AS1, LRRC74B, ENSG00000206145, ENSG00000290799, UBE2L3, SDF2L1, LOC107985532, ENSG00000284630, PPIL2,
PPM1F, ENSG00000224086, TOP3B, ZNF280B, PRAME, PRAME-AS, IGLV3-22, GNAZ, RSPH14, RAB36, BCR, BCRP8, ZDHHC8BP, GUSBP11, ENSG00000290440, ZNF70, CHCHD10, SMARCB1, SLC2A11, AP000350.5, ADORA2A, SGSM1, LRP5L, ASPHD2, HPS4,
SRRD, TFIP11, TFIP11-DT, MIAT, ENSG00000226912, ENSG00000289489, MN1, PITPNB, TTC28-AS1, ENSG00000277460, CHEK2, CCDC117, ZNRF3-AS1, KREMEN1, GAS2L1, AP1B1, ENSG00000290778, THOC5, NF2, CABP7, CABP7-DT, ZMAT5, UQCR10, MTMR3, CASTOR1,
TBC1D10A, SF3A1, CCDC157, RNF215, SEC14L2, ENSG00000249590, MTFP1, SLC35E4, DUSP18, OSBP2, MORC2, TUG1, SMTN, SELENOM, RNF185, MIR3928, LIMK2, DRG1, SFI1, PISD, PRR14L, DEPDC5, ENSG00000285404, YWHAH, YWHAH-AS1,
RFPL3S, FBXO7, Z82198.1, LARGE1, LARGE1-AS1, HMGXB4, TOM1, AL008635.1, Z82244.1, HMOX1, MCM5, RASD2, Z95114.4, MYH9-DT, AL022313.2, TXN2, FOXRED2, MPST, TST, KCTD17, RAC2, CYTH4, LOC100506271, ELFN2, CARD10,
GGA1, H1-0, ANKRD54, MIR658, EIF3L, MICALL1, POLR2F-AS1, PLA2G6, TMEM184B, KCNJ4, KDELR3, DDX17, CBY1, FAM227A, TOMM22, ENSG00000228274, GTPBP1, CBX6, APOBEC3B, CBX7, SYNGR1, TAB1, MIEF1, ATF4, RPS19BP1,
ENSG00000235647, SGSM3, MRTFA, ST13, XPNPEP3, MIR1281, RANGAP1, TEF, POLR3H, PMM1, DESI1, XRCC6, SREBF2, TNFRSF13C, NAGA, Z99716.2, SMDT1, NDUFA6, NDUFA6-DT, AL021878.2, TCF20, ENSG00000182057, LOC101927344, SERHL2, RRP7BP,
TTLL1, BIK, MCAT, TSPO, EFCAB6, EFCAB6-DT, SULT4A1, PNPLA3, SAMM50, PHF21B, MIR1249, SIRAL2, FBLN1, ENSG00000231711, ENSG00000197182, PPARA, CDPF1, ENSG00000289858, TTC38, CELSR1, ENSG00000288754, TAFA5, MIR3667HG, BRD1, ZBED4,
ALG12, CRELD2, MIR6821, PANX2, TRABD, SELENOO, TRABD-AS1, TUBGCP6, ENSG00000288871, HDAC10, MAPK12, DENND6B, PPP6R2, NCAPH2, LMF2, SCO2, TYMP, CHKB, CHKB-DT, ARSA, ENSG00000289244, AC000050.1, RPL23AP82, RABL2B, LINC01266,
TRNT1, CRBN, SETMAR, ENSG00000144455, EGOT, ITPR1, LOC124906209, ARL8B, LMCD1, ENSG00000227110, OXTR, RAD18, SRGAP3, SRGAP3-AS4, THUMPD3, AC026191.1, MTMR14, BRPF1, OGG1, TADA3, ARPC4, ARPC4-TTLL3, RPUSD3, JAGN1, IL17RE,
IL17RC, ENSG00000288550, CRELD1, FANCD2, ENSG00000291078, VHL, LINC00852, SLC6A11, ENSG00000287964, LOC102723663, SYN2, PPARG, TSEN2, TMEM40, RPL32, IQSEC1, NUP210, HDAC11, HDAC11-AS1, LINC00620, WNT7A, CHCHD4, TMEM43, ENSG00000228242, ENSG00000290044,
XPC, LSM3, CCDC174, AC087591.1, NR2C2, FGD5-AS1, MRPS25, CAPN7, COL6A4P1, SH3BP5, HACL1, BTD, ANKRD28, DPH3, OXNAD1, RFTN1, PLCL2, TBC1D5, LOC105376975, SATB1, ENSG00000228956, SGO1, ENSG00000231304, ZNF385D, ZNF385D-AS2,
UBE2E2, UBE2E2-DT, RNU6-922P, UBE2E1, ENSG00000223791, RPL15, ENSG00000265028, ENSG00000272554, RNA5SP125, TOP2B, MIR4442, NEK10, AC099535.2, SLC4A7, EOMES, TGFBR2, STT3B, ENSG00000288926, GPD1L, CMTM7, ENSG00000223899, GLB1, TMPPE, CRTAP, FBXL2,
LOC124909362, UBP1, CLASP2, ARPP21, ARPP21-AS1, MLH1, EPM2AIP1, LRRFIP2, ENSG00000290046, PLCD1, XYLB, ACVR2B, ACVR2B-AS1, EXOG, SCN5A, GORASP1, TTC21A, LOC105377035, SLC25A38, AC104850.2, RPSA, AC099332.1, MYRIP, EIF1B, ENTPD3-AS1,
ENTPD3, ENSG00000223797, RPL14, ZNF621, ENSG00000289169, AC099541.1, TRAK1, SS18L2, SEC22C, ENSG00000289558, NKTR, ZBTB47, LOC124906232, GASK1A, POMGNT2, SNRK, ANO10, ABHD5, TCAIM, AC104187.1, ZNF852, ENSG00000186448, ENSG00000233509, ZNF35, TMEM42,
MIR564, TMEM158, ENSG00000232455, SACM1L, ENSG00000230530, LZTFL1, AC099782.2, FYCO1, ENSG00000288717, ALS2CL, CCDC12, SETD2, ENSG00000227398, PTPN23, PTPN23-DT, ELP6, CSPG5, DHX30, CDC25A, PLXNB1, ENSG00000164053, AC134772.1, TREX1, SHISA5, UQCRC1,
SLC26A6, IP6K2, SLC25A20, ARIH2, ARIH2OS, P4HTM, LOC124909376, WDR6, NDUFAF3, DALRD3, MIR191, QRICH1, ENSG00000290315, QARS1, USP19, LAMB2, CCDC71, KLHDC8B, NICN1, ENSG00000283189, APEH, RNF123, MST1, AMIGO3, GMPPB,
INKA1, TRAIP, MST1R, AC105935.1, RBM6, RBM5, SEMA3F, SEMA3F-AS1, GNAI2, HYAL3, NAA80, HYAL1, TUSC2, C3orf18, AC096920.1, CISH, MAPKAPK3, ENSG00000273356, MANF, ENSG00000288988, RBM15B, TEX264, LOC124906237, ENSG00000280422, PCBP4,
ABHD14B, ABHD14A-ACY1, ABHD14A, ENSG00000272762, ACY1, ENSG00000285685, POC1A, ALAS1, TWF2-DT, TWF2, PPM1M, NT5DC2, UQCC5, NEK4, STIMATE, STIMATE-MUSTN1, SFMBT1, ENSG00000280417, RFT1, PRKCD, TKT, ACTR8, SELENOK, ENSG00000289063, CACNA2D3,
LOC124909383, WNT5A, ERC2, CCDC66, TASOR, ARHGEF3, AC097358.2, IL17RD, DENND6A, DENND6A-DT, AC137936.1, ABHD6, RPP14, HTD2, PDHB, KCTD6, AC116036.2, AC138057.1, CADPS, SCAANT1, ADAMTS9, EOGT, ENSG00000244513, ARL6IP5, MITF,
FOXP1, ENSG00000270562, EIF4E3, LINC00877, PDZRN3, ENSG00000278934, FAM86DP, LINC02018, ENSG00000272710, ENSG00000290410, LINC00960, CAP1P1, ROBO1, CADM2, C3orf38, EPHA3, ARL13B, PROS1, MTHFD2P1, RIOX2, AC026100.1, CLDND1, CLDND1-AS1, AC021660.4, ENSG00000285635,
DCBLD2, AC091212.1, LINC00973, COL8A1, FILIP1L, TBC1D23, AC129803.1, NIT2, TOMM70, LNP1, TRMT10C, PCNP, ZBTB11, ZBTB11-AS1, CEP97, CBLB, ENSG00000288848, AC079382.2, ENSG00000239455, LINC01990, BBX, IFT57, MYH15, CIP2A, DZIP3,
ENSG00000241257, NECTIN3, ENSG00000242242, CD96, PLCXD2, ENSG00000240766, PHLDB2, AC117509.1, C3orf52, ENSG00000242770, SIDT1, USF3, ATP6V1A, NAA50, GRAMD1C, ZDHHC23, AC128687.2, ZBTB20, ENSG00000288896, AC092468.1, LINC00901, ENSG00000274732, LINC03051, IGSF11, ARHGAP31,
ARHGAP31-AS1, POGLUT1, TIMMDC1, ENSG00000272662, ADPRH, ENSG00000272967, ENSG00000286584, COX17, CFAP91, ENSG00000285585, GSK3B, GSK3B-DT, GPR156, FSTL1, NDUFB4, STXBP5L, AC072026.2, GOLGB1, ENSG00000288868, EAF2, IQCB1, HSPBAP1, SLC49A4, PDIA5, SEC22A,
HACD2, ENSG00000239523, CCDC14, KALRN, UMPS, ENSG00000288713, 7SK, ENSG00000280042, ITGB5, HEG1, ZNF148, ENSG00000289324, SNX4, ALG1L1P, SLC41A3, SLC41A3-AS1, KLF15, PLXNA1, ENSG00000288769, MIR6825, PODXL2, ENSG00000285600, ABTB1, MGLL, SEC61A1,
CFAP92, RAB43, ISY1, ISY1-RAB43, ENSG00000288996, ENSG00000289351, COPG1, HMCES, AC137695.3, ENSG00000206417, H1-10, MBD4, IFT122, TMCC1-DT, FAM86HP, AC097105.1, ATP2C1, CDV3, TOPBP1, ENSG00000291042, SRPRB, AC080128.2, RAB6B, RYK, AMOTL2,
EPHB1, PPP2R3A, PCCB, SLC35G2, DZIP1L, ARMC8, MRAS, CEP70, PIK3CB, COPB2, COPB2-DT, AC117383.1, RASA2, RNF7, ENSG00000285558, ATP1B3, GK5, XRN1, ATR, PLS1, TRPC1, AC072028.1, PCOLCE2, CHST2, PLSCR4,
ENSG00000279320, PLSCR1, AGTR1, GYG1, HLTF, HLTF-AS1, HPS3, CP, TM4SF1, TM4SF1-AS1, TM4SF4, WWTR1, RNF13, LINC01998, ENSG00000241143, ENSG00000289086, TSC22D2, SELENOT, ERICH6, ERICH6-AS1, MED12L, MBNL1, MBNL1-AS1, P2RY1, ENSG00000290079,
AC092994.1, MME, PLCH1, AC084036.1, SSR3, LINC02029, PTX3, SLC66A1LP, RSRC1, MLF1, MLF1-DT, GFM1, IL12A, C3orf80, IL12A-AS1, IFT80, SMC4, TRIM59, TRIM59-IFT80, B3GALNT1, NMD3, SPTSSB, LINC01322, PDCD10, GOLIM4,
AC069243.1, MECOM, MECOM-AS1, AC007849.1, TERC, Telomerase-vert, MYNN, LRRC34, LRRIQ4, SEC62, FHL1P1, PHC3, SKIL, MIR6828, AC026316.2, RPL22L1, EIF5A2, AC061708.1, TNIK, LOC102724479, ENSG00000279673, NCEH1, AC108667.2, ECT2, AC104640.1,
TBL1XR1, LINC02015, ZMAT3, PIK3CA-DT, PIK3CA, ENSG00000240429, ZNF639, ACTL6A, USP13, PEX5L, FXR1, DCUN1D1, LAMP3, KLHL24, MAP6D1, HTR3D, AC131235.3, DVL3, AP2M1, ABCF3, VWA5B2, CAMK2N2, PSMD2, EIF4G1, FAM131A,
CLCN2, MAGEF1, LOC107986163, VPS8, C3orf70, EHHADH, MIR5588, SENP2, IGF2BP2, TRA2B, ETV5, DGKG, DNAJB11, TBCCD1, ENSG00000197099, ENSG00000226652, RNU6-1105P, EIF4A2, AC112907.3, RFC4, MCF2L2P1, ENSG00000289971, RPL39L, SST, ENSG00000289331,
CLDN1, IL1RAP, GMNC, CCDC50, FGF12, LOC124906319, LINC02028, LOC102724877, AC080129.1, HES1, ENSG00000214145, ATP13A3, ENSG00000233058, ENSG00000231770, ENSG00000288979, TMEM44, ENSG00000229334, FAM43A, LINC01972, LINC01968, XXYLT1-AS2, RN7SL36P, ACAP2, PPP1R2, AC069213.1,
TNK2, AC124944.3, SDHAP1, RNU7-18P, LINC00885, ENSG00000289219, DYNLT2B, TM4SF19-AS1, ENSG00000272741, RN7SL738P, UBXN7, RNF168, NAA50P2, AC092933.2, ENSG00000232065, PIGX, CEP19, PAK2, SENP5, ENSG00000289446, MELTF-AS1, MELTF, DLG1, DLG1-AS1, RUBCN,
FYTTD1, RPL35A, RNU6-821P, ENSG00000226435, ENSG00000291192, ZNF595, ZNF721, ABCA11P, PIGG, ATP5ME, MYL5, PCGF3, PCGF3-AS1, DGKQ, SLC26A1, FGFRL1, ENSG00000273179, CTBP1, CTBP1-DT, MAEA, AC147067.1, FAM53A, TACC3, TMEM129, FGFR3,
NELFA, POLN, HAUS3, ENSG00000290263, MXD4, ZFYVE28, CFAP99, TNIP2, SH3BP2, ADD1, HTT, RGS12, DOK7, LRPAP1, FAM86EP, ENSG00000253917, ENSG00000284727, ENSG00000290888, TMEM128, ENSG00000289032, LYAR, ZBTB49, MSX1, STK32B, EVC,
MRFAP1L2, LINC02482, TBC1D14, AC097382.3, TADA2B, CFAP184, ENSG00000245468, SORCS2, AFAP1, LOC389199, ABLIM2, ENSG00000290015, SH3TC1, HTRA3, RNA5SP152, ACOX3, TRMT44, HMX1, FAM86KP, USP17L18, ZNF518B, ENSG00000287154, RAB28, NKX3-2, ENSG00000246095,
ENSG00000250634, C1QTNF7, FBXL5, ZBED11, ENSG00000288606, FGFBP2, TAPT1, TAPT1-AS1, QDPR, NCAPG, DCAF16, LCORL, ENSG00000248238, ENSG00000248515, ADGRA3, ATP5MGP3, ENSG00000248444, CCDC149, LGI2, ANAPC4, ENSG00000288940, ENSG00000286596, PGCKA1, RELL1, KLF3,
ENSG00000231160, FAM114A1, MIR574, TMEM156, KLHL5, WDR19, ENSG00000249207, RFC1, UGDH, UGDH-AS1, SMIM14, SMIM14-DT, UBE2K, PDS5A, ENSG00000205794, RHOH, NSUN7, ENSG00000287182, RNA5SP160, APBB2, LIMCH1, SLC30A9, BEND4, SHISA3, ATP8A1,
ENSG00000260519, KCTD8, GUF1, GABRA2, ENSG00000249330, COMMD8, LOC107986277, ATP10D, ENSG00000286294, NIPAL1, CNGA1, SLAIN2, DCUN1D4, LRRC66, SGCB, USP46, USP46-DT, SNORA26, DANCR, LOC107986281, MIR4449, ERVMER34-1, RASL11B, SCFD2, FIP1L1,
ENSG00000282278, KIT, TMEM165, SRD5A3-AS1, CLOCK, NMU, CRACD, AASDH, ENSG00000269921, SRP72, ENSG00000289393, ARL9, SPMAP2L, SPINK2, REST, POLR2B, LINC02380, LOC105377261, ENSG00000236562, CENPC, UGT2B7, UGT2B4, SMR3A, RUFY3, AC009570.1,
MOB1B, MOB1B-AS1, DCK, ADAMTS3, COX18, ANKRD17, ANKRD17-DT, RASSF6, CXCL8, CXCL6, CXCL3, CXCL2, ENSG00000289241, MTHFD2L, AC093677.2, PARM1, RCHY1, THAP6, CDKL2, SDAD1, NUP54, ENSG00000286074, SEPTIN11, ENSG00000289586, CCNI,
ENSG00000289496, MRPL1, ANXA3, LOC101928893, BMP2K, BMP2K-DT, PAQR3, ENSG00000249307, BMP3, RASGEF1B, ENSG00000284516, LIN54, PLAC8, ABRAXAS1, GPAT3, NKX6-1, CDS1, C4orf36, AFF1, KLHL8, PKD2, AC131944.1, ENSG00000289034, PPM1K, PPM1K-DT,
HERC5, PYURF, PIGY, PIGY-DT, TIGD2, CCSER1, ATOH1, PDLIM5, METAP1, MTTP, TRMT10A, LAMTOR3, DNAJB14, PPP3CA, PPP3CA-DT, SLC39A8, MANBA, SLC9B1, SLC9B2, CXXC4, PPA2, ARHGEF38, ENSG00000250522, GSTCD, INTS12,
DKK2, PAPSS1, SGMS2, CYP2U1, CYP2U1-AS1, HADH, LEF1, LEF1-AS1, COL25A1, COL25A1-DT, MCUB, CASP6, PLA2G12A, ENSG00000288685, LINC02945, ENSG00000243280, AP1AR, ENSG00000260526, NEUROG2, ZGRF1, LARP7, CAMK2D, ARSJ, SNHG8, SNORA24,
ENSG00000291201, METTL14, METTL14-DT, GTF2IP12, ENSG00000291203, PDE5A, BBS7, BBS7-DT, AFG2A, NUDT6, ANKRD50, FAT4, LARP1B, LINC02615, LOC101927259, LINC03140, AC078850.2, JADE1, SCLT1, C4orf33, PCDH10, PCDH10-DT, PABPC4L, SLC7A11, ELF2,
ENSG00000288785, NDUFC1, NAA15, RAB33B, RAB33B-AS1, ENSG00000145391, MGST2, CLGN, ELMOD2, TBC1D9, ENSG00000273472, USP38, USP38-DT, OTUD4, SMAD1, C4orf51, LSM6, ARHGAP10, NR3C2, ENSG00000287292, LRBA, SH3D19, GATB, AC079340.3, RN7SL446P,
FBXW7, MIR4453HG, MIR4453, TMEM154, ARFIP1, TIGD4, ENSG00000287642, TRIM2, ENSG00000288637, MND1, TMEM131L, TLR2, DCHS2, PLRG1, ENSG00000250910, MAP9, CTSO, PDGFC, ENSG00000250622, ETFDH, C4orf46, PSME2P3, RAPGEF2, NAF1, KLHL2,
MSMO1, CPE, LINC01179, SPOCK3, DDX60, PALLD, AC080188.1, CBR4, ENSG00000251445, SH3RF1, NEK1, CLCN3, HPF1, ENSG00000198948, AADAT, SAP30, FBXO8, CEP44, MIR4276, HPGD, ENSG00000251584, SPATA4, SPCS3, SPCS3-AS1, ENSG00000289149,
NEIL3, AGA, LINC01098, DCTD, WWC2, WWC2-AS2, CDKN2AIP, ING2-DT, AC074194.1, LINC02363, IRF2, IRF2-DT, AC099343.4, CASP3, PRIMPOL, CENPU, ACSL1, AC084871.1, ENSG00000286256, CFAP97, FAM149A, CYP4V2, FLJ38576, FAT1, FRG1,
FRG1-DT, ENSG00000248925, PDCD6, PDCD6-AHRR, AHRR, EXOC3, ENSG00000221990, SLC9A3-OT1, ENSG00000225138, CEP72, ENSG00000249650, TPPP, ENSG00000289088, ZDHHC11B, LOC124906471, BRD9, TRIP13, AC116351.2, NKD2, SLC12A7, CLPTM1L, ENSG00000286388, ENSG00000279908, LPCAT1, ENSG00000188002,
SDHAP3, ENSG00000288549, MRPL36, NDUFS6, IRX4, ENSG00000249116, IRX2, ENSG00000186493, ENSG00000289075, AC106799.1, RN7SKP73, MED10, ENSG00000287031, UBE2QL1, NSUN2, SRD5A1, LINC02236, MTRR, FASTKD3, CCT5, ATPSCKMT, ROPN1L, ENSG00000250600, LINC01513, ENSG00000279450,
ANKRD33B, ENSG00000250106, DAP, DAP-DT, CTNND2, RPS23P5, DNAH5, OTULINL, OTULIN, OTULIN-DT, ANKH, ENSG00000272057, ENSG00000250247, FBXL7, ZNF622, ENSG00000289112, RETREG1, RETREG1-AS1, AC022113.1, MYO10, BASP1, BASP1-AS1, ENSG00000248693, ENSG00000249359, GUSBP1,
PRDM9, RPL19P11, C5orf22, DROSHA, PDZD2, MTMR12, ZFR, TMEM183AP2, SUB1, NPR3, LOC124900637, LOC124900957, ENSG00000290548, AC025754.1, TTC23L, TTC23L-AS1, RAD1, BRIX1, DNAJC21, PRLR, SKP2, LMBRD2, SLC1A3, CPLANE1, CPLANE1-AS1,
NUP155, WDR70, EGFLAM, EGFLAM-AS2, EGFLAM-AS5, LIFR, LIFR-AS1, MIR3650, DAB2, ENSG00000289699, LINC00604, PRKAA1, ENSG00000288911, RPL37, OXCT1, ENSG00000248668, RIMOC1, GHR, ANXA2R, NIM1K, HMGCS1, TMEM267, AC114956.3, PAIP1, MRPS30,
MRPS30-DT, ENSG00000289056, ITGA2, ITGA2-AS1, SNX18, ENSG00000280159, ENSG00000287367, CDC20B, MIR449C, MCIDAS, MTREX, DHX29, PLPP1, SLC38A9, IL6ST, IL6ST-DT, MAP3K1, PDE4D, PDE4D-AS1, DEPDC1B, ENSG00000287434, ERCC8, NDUFAF2, SMIM15, ENSG00000251279,
ZSWIM6, ENSG00000288936, LOC105378998, KIF2A, ENSG00000288643, DIMT1, IPO11, RNF180, SREK1IP1, CWC27, TRIM23, TRAPPC13, SHLD3, ERBIN, MAST4, ENSG00000229666, SLC30A5, CCNB1, AC010273.2, CENPH, ENSG00000280187, KGD4, CCDC125, AK6, RAD17,
TAF9, OCLN, GTF2H2C, BDP1, MCCC2, MRPS27, PTCD2, AC093278.2, TNPO1, ENSG00000249085, TMEM171, ENSG00000249743, ANKRA2, UTP15, ARHGEF28, NSA2, GFM2, FAM169A, ENSG00000271714, GCNT4, ANKRD31, HMGCR, AC008897.2, CERT1, POLK,
ANKDD1B, POC5, IQGAP2, F2RL2, AP3B1, ENSG00000250330, JMY, HOMER1, TENT2, MTX3, SERINC5, ENSG00000288741, ZFYVE16, ENSG00000289317, FAM151B, FAM151B-DT, CKMT2, ZCCHC9, CKMT2-AS1, SSBP2, RPS23, ENSG00000205464, XRCC4, TMEM167A, COX7C
